microRNA: rno-miR-429
Species: Rattus norvegicus
Database: miRDB v6.0
Method: targets predicted by MirTarget, scored from 50 to 100; a score above 80 is most likely real

Predicted targets, score 80 to 90 (111):
- Ankrd40 (ankyrin repeat domain 40)
- Ankrd44 (ankyrin repeat domain 44)
- Atl2 (atlastin GTPase 2)
- C8h11orf87 (similar to human chromosome 11 open reading frame 87)
- Cacna1c (calcium voltage-gated channel subunit alpha1 C)
- Casp2 (caspase 2)
- Cep41 (centrosomal protein 41)
- Cert1 (ceramide transporter 1)
- Chrdl1 (chordin-like 1)
- Chsy1 (chondroitin sulfate synthase 1)
- Ckap4 (cytoskeleton-associated protein 4)
- Clasp2 (cytoplasmic linker associated protein 2)
- Cnot7 (CCR4-NOT transcription complex, subunit 7)
- Cops8 (COP9 signalosome subunit 8)
- Csnk1g3 (casein kinase 1, gamma 3)
- Dnajb5 (DnaJ heat shock protein family (Hsp40) member B5)
- Dnajb9 (DnaJ heat shock protein family (Hsp40) member B9)
- Dusp1 (dual specificity phosphatase 1)
- Eif2b5 (eukaryotic translation initiation factor 2B subunit epsilon)
- Elavl2 (ELAV like RNA binding protein 2)
- Elmod1 (ELMO domain containing 1)
- Epm2aip1 (EPM2A interacting protein 1)
- Evi5 (ecotropic viral integration site 5)
- Fat3 (FAT atypical cadherin 3)
- Gabarapl2 (GABA type A receptor associated protein like 2)
- Gata4 (GATA binding protein 4)
- Gem (GTP binding protein overexpressed in skeletal muscle)
- Golga7 (golgin A7)
- Gosr2 (golgi SNAP receptor complex member 2)
- Gpr75 (G protein-coupled receptor 75)
- Gtf2e1 (general transcription factor IIE subunit 1)
- Hectd2 (HECT domain E3 ubiquitin protein ligase 2)
- Hipk1 (homeodomain interacting protein kinase 1)
- Hmgb3 (high mobility group box 3)
- Hook1 (hook microtubule-tethering protein 1)
- Ier5 (immediate early response 5)
- Inpp4a (inositol polyphosphate-4-phosphatase type I A)
- Kdr (kinase insert domain receptor)
- Lats2 (large tumor suppressor kinase 2)
- Lcp2 (lymphocyte cytosolic protein 2)
- Lpar1 (lysophosphatidic acid receptor 1)
- Lrp1 (LDL receptor related protein 1)
- Mad2l1bp (MAD2L1 binding protein)
- Marcks (myristoylated alanine rich protein kinase C substrate)
- Matr3 (matrin 3)
- Mboat2 (membrane bound glycerophospholipid O-acyltransferase 2)
- Mdm4 (MDM4 regulator of p53)
- Mims1 (mitochondrial inner membrane scaffold 1)
- Mmgt1 (membrane magnesium transporter 1)
- Mmgt2 (membrane magnesium transporter 2)
- Nbr1 (NBR1, autophagy cargo receptor)
- Nck2 (NCK adaptor protein 2)
- Nfya (nuclear transcription factor Y subunit alpha)
- Npc2 (NPC intracellular cholesterol transporter 2)
- Nrbp1 (nuclear receptor binding protein 1)
- Nrg1 (neuregulin 1)
- Nudt4 (nudix hydrolase 4)
- Nup107 (nucleoporin 107)
- Nup160 (nucleoporin 160)
- Oat (ornithine aminotransferase)
- Pcmtd1 (protein-L-isoaspartate (D-aspartate) O-methyltransferase domain containing 1)
- Phex (phosphate regulating endopeptidase X-linked)
- Pitpnm1 (phosphatidylinositol transfer protein, membrane-associated 1)
- Pkia (cAMP-dependent protein kinase inhibitor alpha)
- Plppr4 (phospholipid phosphatase related 4)
- Ppm1b (protein phosphatase, Mg2+/Mn2+ dependent, 1B)
- Ppp1r18 (protein phosphatase 1, regulatory subunit 18)
- Prdm1 (PR/SET domain 1)
- Psip1 (PC4 and SRSF1 interacting protein 1)
- Ptpn12 (protein tyrosine phosphatase, non-receptor type 12)
- Ptpn13 (protein tyrosine phosphatase, non-receptor type 13)
- Rab21 (RAB21, member RAS oncogene family)
- Rapgef2 (Rap guanine nucleotide exchange factor 2)
- Rbm26 (RNA binding motif protein 26)
- Reln (reelin)
- Ric3 (RIC3 acetylcholine receptor chaperone)
- Rlig1 (RNA 5'-phosphate and 3'-OH ligase 1)
- Robo2 (roundabout guidance receptor 2)
- Rock2 (Rho-associated coiled-coil containing protein kinase 2)
- Scel (sciellin)
- Sec24a (SEC24 homolog A, COPII component)
- Sema6d (semaphorin 6D)
- Serinc1 (serine incorporator 1)
- Serpini1 (serpin family I member 1)
- Sfr1 (SWI5-dependent homologous recombination repair protein 1)
- Slc19a2 (solute carrier family 19 member 2)
- Slc23a1 (solute carrier family 23 member 1)
- Slc30a4 (solute carrier family 30 member 4)
- Slc6a1 (solute carrier family 6 member 1)
- Slc6a15 (solute carrier family 6 member 15)
- Smim13 (small integral membrane protein 13)
- Srsf1 (serine and arginine rich splicing factor 1)
- St6galnac5 (ST6 N-acetylgalactosaminide alpha-2,6-sialyltransferase 5)
- Sulf1 (sulfatase 1)
- Syvn1 (synoviolin 1)
- Tbk1 (TANK-binding kinase 1)
- Tent4b (terminal nucleotidyltransferase 4B)
- Tln1 (talin 1)
- Tram1l1 (translocation associated membrane protein 1-like 1)
- Trmt9b (tRNA methyltransferase 9B (putative))
- Tsc22d2 (TSC22 domain family, member 2)
- Ttc14 (tetratricopeptide repeat domain 14)
- Tubb3 (tubulin, beta 3 class III)
- Uba6 (ubiquitin-like modifier activating enzyme 6)
- Ulk2 (unc-51 like autophagy activating kinase 2)
- Utp11 (UTP11, small subunit processome component)
- Wasf1 (WASP family member 1)
- Xkr6 (XK related 6)
- Zcchc24 (zinc finger CCHC-type containing 24)
- Zfp292 (zinc finger protein 292)
- Zfpm2 (zinc finger protein, multitype 2)

Predicted targets, score 90 to 100 (69):
- Nsun6 (NOP2/Sun RNA methyltransferase 6)
- Xkr8 (XK related 8)
- Bag5 (BAG cochaperone 5)
- Igsf10 (immunoglobulin superfamily, member 10)
- Scd (stearoyl-CoA desaturase)
- Ppp1r9b (protein phosphatase 1, regulatory subunit 9B)
- Spag9 (sperm associated antigen 9)
- Rbsn (rabenosyn, RAB effector)
- Khdrbs1 (KH RNA binding domain containing, signal transduction associated 1)
- Ap1s2 (adaptor related protein complex 1 subunit sigma 2)
- Mospd2 (motile sperm domain containing 2)
- Tmem41b (transmembrane protein 41B)
- Ptpn21 (protein tyrosine phosphatase, non-receptor type 21)
- Osbpl11 (oxysterol binding protein-like 11)
- Pik3cb (phosphatidylinositol-4,5-bisphosphate 3-kinase, catalytic subunit beta)
- Desi2 (desumoylating isopeptidase 2)
- Acsbg1 (acyl-CoA synthetase bubblegum family member 1)
- Rgl1 (ral guanine nucleotide dissociation stimulator like 1)
- Gtf3c4 (general transcription factor IIIC subunit 4)
- Pik3ca (phosphatidylinositol-4,5-bisphosphate 3-kinase, catalytic subunit alpha)
- Fbxo33 (F-box protein 33)
- Zfp532 (zinc finger protein 532)
- Rap2c (RAP2C, member of RAS oncogene family)
- Dpy19l1 (dpy-19 like C-mannosyltransferase 1)
- Gabpa (GA binding protein transcription factor subunit alpha)
- Zeb1 (zinc finger E-box binding homeobox 1)
- Gpm6a (glycoprotein m6a)
- Rnf168 (ring finger protein 168)
- Dennd5a (DENN domain containing 5A)
- Slitrk1 (SLIT and NTRK-like family, member 1)
- Hapstr1 (HUWE1 associated protein modifying stress responses)
- Bap1 (BRCA1 associated deubiquitinase 1)
- Rtca (RNA 3'-terminal phosphate cyclase)
- Pdik1l (PDLIM1 interacting kinase 1 like)
- Cfl2 (cofilin 2)
- Rtf1 (Rtf1, Paf1/RNA polymerase II complex component, homolog (S. cerevisiae))
- Fhl1 (four and a half LIM domains 1)
- Mgat2 (alpha-1,6-mannosyl-glycoprotein 2-beta-N-acetylglucosaminyltransferase)
- Grin2a (glutamate ionotropic receptor NMDA type subunit 2A)
- Cdk17 (cyclin-dependent kinase 17)
- Ndfip2 (Nedd4 family interacting protein 2)
- Polr1f (RNA polymerase I subunit F)
- Slc35a2 (solute carrier family 35 member A2)
- Mmd (monocyte to macrophage differentiation-associated)
- Slc38a2 (solute carrier family 38, member 2)
- Spryd7 (SPRY domain containing 7)
- Ugt8 (UDP glycosyltransferase 8)
- Arih1 (ariadne RBR E3 ubiquitin protein ligase 1)
- Jun (Jun proto-oncogene, AP-1 transcription factor subunit)
- Sesn1 (sestrin 1)
- Errfi1 (ERBB receptor feedback inhibitor 1)
- Phtf2 (putative homeodomain transcription factor 2)
- Ndst1 (N-deacetylase and N-sulfotransferase 1)
- Gpr158 (G protein-coupled receptor 158)
- Elmod2 (ELMO domain containing 2)
- Mprip (myosin phosphatase Rho interacting protein)
- Fn1 (fibronectin 1)
- Tubb5 (tubulin, beta 5 class I)
- Tfap2a (transcription factor AP-2 alpha)
- Zfand6 (zinc finger AN1-type containing 6)
- Lhfpl6 (LHFPL tetraspan subfamily member 6)
- Slit2 (slit guidance ligand 2)
- Mmd2 (monocyte to macrophage differentiation-associated 2)
- Tob1 (transducer of ErbB-2.1)
- Rps6kb1 (ribosomal protein S6 kinase B1)
- Git2 (GIT ArfGAP 2)
- Sptssa (serine palmitoyltransferase, small subunit A)
- Eloc (elongin C)
- Cbr4 (carbonyl reductase 4)

Transcript models since retired from RefSeq, score 80 or more (6):
NM_001024787, NM_001257352, NM_001109157, NM_001109161, NM_001108185, NM_001014170
